Organism: Mus musculus
Source: Alliance of Genome Resources curated wild-type expression
Aspect: anatomical structure
Further genes annotated only to more specific terms: 840

Genes expressed here (602):
- 0710001D07Rik: (TS24, RNA in situ) PMID:15226823
- 2410002F23Rik (RIKEN cDNA 2410002F23 gene): (TS24, RNA in situ) PMID:15226823
- 2410004B18Rik (RIKEN cDNA 2410004B18 gene): (TS24, RNA in situ) PMID:15226823
- 2810037O22Rik: (TS24, RNA in situ) PMID:15226823
- A030001O10Rik: (TS24, RNA in situ) PMID:15226823
- A930036K24Rik: (TS24, RNA in situ) PMID:15226823
- Aak1 (AP2 associated kinase 1): (TS24, RNA in situ) PMID:15226823
- Abca2: (TS24, RNA in situ) PMID:15226823
- Abcf2: (TS24, RNA in situ) PMID:15226823
- Abl1: (TS24, RNA in situ) PMID:15226823
- Acin1: (TS24, RNA in situ) PMID:15226823
- Ackr1: (TS24, RNA in situ) PMID:15226823
- Acsl4: (TS23, RNA in situ) PMID:21267068
- Adam10: (TS27, immunohistochemistry) PMID:27224017
- Adam17: (TS27, immunohistochemistry) PMID:27224017
- Adcy1: (TS23, RNA in situ) PMID:15844169; (TS23, RNA in situ) PMID:17229090
- Adcy5: (TS23, RNA in situ) PMID:17229090
- Adcy9: (TS23, RNA in situ) PMID:17229090
- Adgrg1: (TS24, RNA in situ) PMID:15226823
- Adipor2: (TS24, RNA in situ) PMID:15226823
- AI426330 (expressed sequence AI426330): (TS24, RNA in situ) PMID:15226823
- Akr1b1: (TS24, RNA in situ) PMID:15226823
- Aldh1a1: (TS24, RNA in situ) PMID:19449303
- Aldh1a3 (aldehyde dehydrogenase family 1, subfamily A3): (TS24, RNA in situ) PMID:19449303
- Amfr: (TS24, RNA in situ) PMID:15226823
- Anapc2: (TS24, RNA in situ) PMID:15226823
- Ankfy1: (TS24, RNA in situ) PMID:15226823
- Anks3: (TS24, RNA in situ) PMID:15226823
- Anp32e: (TS24, RNA in situ) PMID:15226823
- Apc: (TS24, RNA in situ) PMID:15226823
- Appl2: (TS24, RNA in situ) PMID:15226823
- Arfgap2: (TS24, RNA in situ) PMID:15226823
- Arhgap11a: (TS24, RNA in situ) PMID:15226823
- Arl6ip1: (TS24, RNA in situ) PMID:15226823
- Arln (allregulin): (TS24, RNA in situ) PMID:15226823
- Arrdc3: (TS24, RNA in situ) PMID:15226823
- Ascl1: (TS24, RNA in situ) PMID:10704856
- Asf1b: (TS24, RNA in situ) PMID:15226823
- Atat1: (TS24, RNA in situ) PMID:15226823
- Atf2: (TS24, RNA in situ) PMID:15226823
- Atp6ap2: (TS24, RNA in situ) PMID:15226823
- Atp6v0e: (TS24, RNA in situ) PMID:15226823
- Atp6v1b2 (ATPase, H+ transporting, lysosomal V1 subunit B2): (TS24, RNA in situ) PMID:15226823
- Aurka: (TS24, RNA in situ) PMID:15226823
- Aurkb: (TS24, RNA in situ) PMID:15226823
- AW490107: (TS24, RNA in situ) PMID:15226823
- Axin1 (axin 1): (TS24, RNA in situ) PMID:15226823
- B130021B11Rik: (TS24, RNA in situ) PMID:19449303
- B4galt7: (TS24, RNA in situ) PMID:15226823
- B930025B16Rik: (TS24, RNA in situ) PMID:15226823
- Bacc1: (TS24, RNA in situ) PMID:15226823
- Barhl2 (BarH like homeobox 2): (TS28, immunohistochemistry) PMID:14998930
- BC023719: (TS24, RNA in situ) PMID:15226823
- Birc5: (TS24, RNA in situ) PMID:15226823
- Bmp7: (TS24, RNA in situ) PMID:15226823; (TS24, RNA in situ) PMID:19449303
- Brd7: (TS24, RNA in situ) PMID:15226823
- Btbd17: (TS24, RNA in situ) PMID:15226823
- Btbd9: (TS24, RNA in situ) PMID:15226823
- Btf3: (TS24, RNA in situ) PMID:15226823
- Btg1: (TS24, RNA in situ) PMID:15226823
- Btg2: (TS24, RNA in situ) PMID:15226823
- Cacnb3: (TS23, RNA in situ) PMID:21267068
- Cacng4: (TS24, RNA in situ) PMID:15226823
- Cadm1: (TS24, RNA in situ) PMID:15226823
- Cadps (Ca2+-dependent secretion activator): (TS24, RNA in situ) PMID:15226823
- Camk1d: (TS24, RNA in situ) PMID:15226823
- Camk2d: (TS24, RNA in situ) PMID:15226823
- Cartpt: (TS24, RNA in situ) PMID:15226823
- Casz1: (TS24, RNA in situ) PMID:15226823
- Cbx3: (TS24, RNA in situ) PMID:15226823
- Ccdc43: (TS24, RNA in situ) PMID:15226823
- Ccdc47: (TS24, RNA in situ) PMID:15226823
- Ccnd1: (TS24, RNA in situ) PMID:15226823
- Ccnd3: (TS24, RNA in situ) PMID:15226823; (TS24, RNA in situ) PMID:19449303
- Ccne1: (TS24, RNA in situ) PMID:19449303
- Ccnk: (TS24, RNA in situ) PMID:15226823
- Ccz1: (TS24, RNA in situ) PMID:15226823
- Cd24a: (TS24, RNA in situ) PMID:15226823
- Cdc42ep4: (TS24, RNA in situ) PMID:15226823
- Cdh11: (TS24, RNA in situ) PMID:15226823
- Cdh2 (cadherin 2): (TS24, immunohistochemistry) PMID:25636444
- Cdk5r2 (cyclin dependent kinase 5, regulatory subunit 2): (TS24, RNA in situ) PMID:15226823
- Cdk5rap3: (TS24, RNA in situ) PMID:15226823
- Cdkn1b: (TS24, RNA in situ) PMID:15226823; (TS27, immunohistochemistry) PMID:16012758
- Cdkn1c: (TS24, RNA in situ) PMID:19449303
- Cds1 (CDP-diacylglycerol synthase 1): (TS24, RNA in situ) PMID:15226823
- Celf3: (TS24, RNA in situ) PMID:15226823
- Cenpk: (TS24, RNA in situ) PMID:15226823
- Cep164: (TS28, knock-in reporter) PMID:31990917
- Cep295nl: (TS26, RNA in situ) PMID:16985004
- Cfap20: (TS24, RNA in situ) PMID:15226823
- Cfap251 (cilia and flagella associated protein 251): (TS24, RNA in situ) PMID:15226823
- Chaf1b: (TS24, RNA in situ) PMID:15226823
- Chga: (TS24, RNA in situ) PMID:15226823
- Chka: (TS24, RNA in situ) PMID:15226823
- Chrm1: (TS24, RNA in situ) PMID:15226823
- Chrnb3: (TS24, RNA in situ) PMID:15226823
- Ciao1: (TS24, RNA in situ) PMID:15226823
- Cirbp (cold inducible RNA binding protein): (TS24, RNA in situ) PMID:15226823
- Cks1b: (TS24, RNA in situ) PMID:15226823
- Clec11a (C-type lectin domain family 11, member a): (TS24, RNA in situ) PMID:15226823
- Clk1: (TS24, RNA in situ) PMID:15226823
- Clk2: (TS24, RNA in situ) PMID:15226823
- Clmb: (TS24, RNA in situ) PMID:15226823
- Cln6: (TS24, RNA in situ) PMID:15226823
- Clpb: (TS24, RNA in situ) PMID:15226823
- Cltb (clathrin light chain B): (TS24, RNA in situ) PMID:15226823
- Cnot4: (TS24, RNA in situ) PMID:15226823
- Cnot9: (TS24, RNA in situ) PMID:15226823
- Col22a1: (TS24, RNA in situ) PMID:15226823
- Col24a1: (TS23, RNA in situ) PMID:12874293
- Cops6: (TS24, RNA in situ) PMID:15226823
- Coq10a: (TS24, RNA in situ) PMID:15226823
- Cplx2 (complexin 2): (TS24, RNA in situ) PMID:15226823
- Cpsf7 (cleavage and polyadenylation specific factor 7): (TS24, RNA in situ) PMID:15226823
- Crabp1: (TS24, RNA in situ) PMID:15226823
- Crebzf: (TS24, RNA in situ) PMID:15226823
- Cript: (TS24, RNA in situ) PMID:15226823
- Crlf3: (TS24, RNA in situ) PMID:15226823
- Crx: (TS23, RNA in situ) PMID:28288836; (TS24, RNA in situ) PMID:15226823; 1 more
- Csnk2a1: (TS24, RNA in situ) PMID:15226823
- Cst3: (TS24, RNA in situ) PMID:19449303
- Ctnnb1: (TS24, RNA in situ) PMID:15226823
- Cul1: (TS24, RNA in situ) PMID:15226823
- Cul9: (TS24, RNA in situ) PMID:15226823
- Dcc: (TS23, immunohistochemistry) PMID:10843775; (TS23, RNA in situ) PMID:10843775; 1 more
- Dclk1: (TS24, RNA in situ) PMID:15226823
- Ddah1: (TS24, RNA in situ) PMID:15226823
- Ddo: (TS24, RNA in situ) PMID:15226823
- Ddr1: (TS24, RNA in situ) PMID:15226823
- Deaf1: (TS24, RNA in situ) PMID:15226823
- Dkk3: (TS24, RNA in situ) PMID:15226823
- Dll1: (TS26, RNA in situ) PMID:19191219
- Dll3: (TS26, RNA in situ) PMID:19191219
- Dll4: (TS26, RNA in situ) PMID:19191219
- Dlx1: (TS27, RNA in situ) PMID:24148613
- Dnajc8: (TS24, RNA in situ) PMID:15226823
- Dohh: (TS24, RNA in situ) PMID:15226823
- Dpysl4: (TS24, RNA in situ) PMID:15226823
- Dr1: (TS24, RNA in situ) PMID:15226823
- Dtna: (TS24, RNA in situ) PMID:15226823
- Dtx4: (TS24, RNA in situ) PMID:15226823
- Dusp26: (TS24, RNA in situ) PMID:15226823
- Dusp8: (TS24, RNA in situ) PMID:15226823
- Dvl2: (TS24, RNA in situ) PMID:15226823
- Dynlt1b: (TS24, RNA in situ) PMID:15226823
- E2f1: (TS27, RNA in situ) PMID:9376316; (TS23, RNA in situ) PMID:9376316; 1 more
- E2f5: (TS26, RNA in situ) PMID:9376316; (TS23, RNA in situ) PMID:9376316
- Ebf1: (TS24, immunohistochemistry) PMID:8756438
- Ebf4: (TS24, RNA in situ) PMID:15226823
- Ece1: (TS24, RNA in situ) PMID:15226823
- Efcab14: (TS24, RNA in situ) PMID:15226823
- Efnb1: (TS24, RNA in situ) PMID:10683176
- Efnb2: (TS24, RNA in situ) PMID:10683176
- Efnb3: (TS23, RNA in situ) PMID:10683176
- Egfl7: (TS24, RNA in situ) PMID:15226823
- Eif5: (TS24, RNA in situ) PMID:15226823
- Eipr1: (TS24, RNA in situ) PMID:15226823
- Elp2: (TS24, RNA in situ) PMID:15226823
- Emc7: (TS24, RNA in situ) PMID:15226823
- Eml4: (TS24, RNA in situ) PMID:15226823
- Endod1 (endonuclease domain containing 1): (TS24, RNA in situ) PMID:15226823
- Eno1: (TS24, RNA in situ) PMID:15226823
- Eomes: (TS24, RNA in situ) PMID:10473127
- Epb41: (TS24, RNA in situ) PMID:15226823
- Ephb1: (TS23, RNA in situ) PMID:10683176; (TS23, RNA in situ) PMID:12971893; 1 more
- Ephb3: (TS23, RNA in situ) PMID:12971893; (TS24, RNA in situ) PMID:10683176
- Ephb4: (TS23, RNA in situ) PMID:12971893
- Ephb6: (TS23, RNA in situ) PMID:12971893
- Erbb4: (TS26, RNA in situ) PMID:9342050
- Erdr1x: (TS24, RNA in situ) PMID:15226823
- Erdr1y: (TS24, RNA in situ) PMID:15226823
- Esrrb: (TS24, RNA in situ) PMID:15226823
- Etv1: (TS23, RNA in situ) PMID:9285689
- Etv4: (TS23, RNA in situ) PMID:9285689
- Etv5: (TS23, RNA in situ) PMID:9285689
- Eya2: (TS24, RNA in situ) PMID:15226823
- Eya3: (TS24, RNA in situ) PMID:15226823
- Ezh1: (TS24, RNA in situ) PMID:15226823
- Fabp5: (TS24, RNA in situ) PMID:15226823
- Fabp7: (TS24, RNA in situ) PMID:15226823
- Fam120a: (TS24, RNA in situ) PMID:15226823
- Fam135a: (TS24, RNA in situ) PMID:15226823
- Fam161a: (TS24, RNA in situ) PMID:20705279
- Fbl: (TS24, RNA in situ) PMID:15226823
- Fbxo27: (TS24, RNA in situ) PMID:15226823
- Fgf10: (TS23, RNA in situ) PMID:19407009
- Fgf15: (TS24, RNA in situ) PMID:15226823; (TS23, RNA in situ) PMID:15465490; 1 more
- Fgf3: (TS24, RNA in situ) PMID:15226823
- Fgfr1: (TS24, RNA in situ) PMID:15226823
- Fgfr2: (TS24, RNA in situ) PMID:15226823
- Foxk1: (TS23, immunohistochemistry) PMID:23714736; (TS25, immunohistochemistry) PMID:23714736
- Foxn4: (TS24, RNA in situ) PMID:15226823
- Foxp2: (TS24, RNA in situ) PMID:19449303
- Ftl1: (TS24, RNA in situ) PMID:15226823
- Fzd1: (TS24, RNA in situ) PMID:15226823
- Fzd2: (TS24, RNA in situ) PMID:15226823
- Fzd3: (TS24, RNA in situ) PMID:15226823
- Fzd5: (TS24, RNA in situ) PMID:15226823
- Fzd6: (TS24, RNA in situ) PMID:15226823
- Fzd7: (TS24, RNA in situ) PMID:15226823
- Fzd9: (TS24, RNA in situ) PMID:15226823
- G3bp1: (TS24, RNA in situ) PMID:15226823
- Gabbr1: (TS24, RNA in situ) PMID:15226823
- Gabrb3: (TS24, RNA in situ) PMID:15226823
- Gak: (TS24, RNA in situ) PMID:15226823
- Gdf11: (TS23, RNA in situ) PMID:10072786
- Get4: (TS24, RNA in situ) PMID:15226823
- Glcci1: (TS24, RNA in situ) PMID:15226823
- Gldc: (TS24, RNA in situ) PMID:15226823
- Glg1: (TS24, RNA in situ) PMID:15226823
- Gli1 (GLI-Kruppel family member GLI1): (TS23, RNA in situ) PMID:34353359
- Glis2: (TS24, RNA in situ) PMID:15226823
- Glul: (TS24, RNA in situ) PMID:15226823
- Gnai2 (G protein subunit alpha i2): (TS24, RNA in situ) PMID:15226823
- Got2 (glutamatic-oxaloacetic transaminase 2, mitochondrial): (TS24, RNA in situ) PMID:15226823
- Gphn: (TS24, RNA in situ) PMID:15226823
- Gpr37: (TS24, RNA in situ) PMID:15226823
- Gramd4: (TS24, RNA in situ) PMID:15226823
- Grb10: (TS24, RNA in situ) PMID:15226823
- Gsr: (TS24, RNA in situ) PMID:15226823
- H19: (TS24, RNA in situ) PMID:19449303
- H2ax: (TS24, RNA in situ) PMID:15226823
- H3f3a: (TS24, RNA in situ) PMID:15226823
- Hadh: (TS24, RNA in situ) PMID:15226823
- Hbp1: (TS24, RNA in situ) PMID:15226823
- Hdac2: (TS24, RNA in situ) PMID:15226823
- Hells: (TS24, RNA in situ) PMID:15226823
- Hes1: (TS25, immunohistochemistry) PMID:19191219
- Hes5: (TS24, RNA in situ) PMID:15226823
- Hgs: (TS24, RNA in situ) PMID:15226823
- Hhip: (TS23, RNA in situ) PMID:34353359
- Higd2a: (TS24, RNA in situ) PMID:15226823
- Hjurp: (TS24, RNA in situ) PMID:15226823
- Hmga1: (TS24, RNA in situ) PMID:15226823
- Hmgb1: (TS24, RNA in situ) PMID:15226823
- Hmgb3: (TS24, RNA in situ) PMID:15226823
- Hmgn2: (TS24, RNA in situ) PMID:15226823
- Hnrnpul2: (TS24, RNA in situ) PMID:15226823
- Hsp90ab1: (TS24, RNA in situ) PMID:15226823
- Icmt (isoprenylcysteine carboxyl methyltransferase): (TS24, RNA in situ) PMID:15226823
- Id1 (inhibitor of DNA binding 1, HLH protein): (TS24, RNA in situ) PMID:15226823
- Id2: (TS24, RNA in situ) PMID:15226823
- Id3: (TS24, RNA in situ) PMID:15226823
- Iftap: (TS24, RNA in situ) PMID:15226823
- Igf2bp3: (TS24, RNA in situ) PMID:15226823
- Igfbp5: (TS24, RNA in situ) PMID:19449303
- Igsf21 (immunoglobulin superfamily, member 21): (TS24, RNA in situ) PMID:15226823
- Igsf8: (TS24, RNA in situ) PMID:15226823
- Ilk: (TS24, RNA in situ) PMID:15226823
- Impg2: (TS24, RNA in situ) PMID:15226823
- Insl5 (insulin-like 5): (TS24, RNA in situ) PMID:15226823
- Ipo9: (TS24, RNA in situ) PMID:15226823
- Isl1: (TS24, immunohistochemistry) PMID:22407321; (TS23, immunohistochemistry) PMID:12971893
- Isl2 (insulin related protein 2 (islet 2)): (TS23, immunohistochemistry) PMID:12971893
- Islr2 (immunoglobulin superfamily containing leucine-rich repeat 2): (TS24, RNA in situ) PMID:15226823
- Itga4: (TS23, immunohistochemistry) PMID:12837626
- Itgb1: (TS23, immunohistochemistry) PMID:12837626
- Itm2a: (TS24, RNA in situ) PMID:19449303
- Jag2: (TS24, RNA in situ) PMID:9486542
- Jpt2: (TS24, RNA in situ) PMID:15226823
- Kansl2: (TS24, RNA in situ) PMID:15226823
- Kat5: (TS23, RNA in situ) PMID:17517537
- Kat8: (TS23, RNA in situ) PMID:17517537
- Kbtbd11: (TS24, RNA in situ) PMID:15226823
- Kcne2: (TS24, RNA in situ) PMID:15226823
- Kirrel3: (TS23, RNA in situ) PMID:18022324; (TS25, immunohistochemistry) PMID:18022324; 1 more
- Kitl: (TS24, RNA in situ) PMID:15226823
- Klf13: (TS24, RNA in situ) PMID:15226823
- Kmt2a: (TS24, RNA in situ) PMID:15226823
- Kpnb1: (TS24, RNA in situ) PMID:15226823
- L1cam: (TS23, immunohistochemistry) PMID:8071656; (TS24, immunohistochemistry) PMID:10683176
- Lamb1: (TS27, RNA in situ) PMID:1725162
- Lamc1: (TS27, RNA in situ) PMID:1725162
- Lamtor3: (TS24, RNA in situ) PMID:15226823
- Ldb1 (LIM domain binding 1): (TS24, RNA in situ) PMID:15226823
- Leng8: (TS24, RNA in situ) PMID:15226823
- Leprot: (TS24, RNA in situ) PMID:15226823
- Lhx2: (TS24, RNA in situ) PMID:15226823
- Lhx4: (TS24, RNA in situ) PMID:15226823
- Limk2: (TS24, RNA in situ) PMID:15226823
- Litaf: (TS24, RNA in situ) PMID:15226823
- Lmnb1: (TS24, RNA in situ) PMID:15226823
- Lmo4: (TS24, RNA in situ) PMID:15226823
- Lpin2: (TS24, RNA in situ) PMID:15226823
- Lrp6: (TS24, RNA in situ) PMID:15226823
- Lrp8 (low density lipoprotein receptor-related protein 8, apolipoprotein e receptor): (TS24, RNA in situ) PMID:15226823
- Lrrc41: (TS24, RNA in situ) PMID:15226823
- Lrrc49: (TS24, RNA in situ) PMID:15226823
- Mab21l1: (TS24, RNA in situ) PMID:15226823
- Macrod2 (mono-ADP ribosylhydrolase 2): (TS24, RNA in situ) PMID:17586838
- Mak: (TS24, RNA in situ) PMID:15226823; (TS23, RNA in situ) PMID:8359591
- Map3k12: (TS24, immunohistochemistry) PMID:15749080
- Mapk1: (TS24, RNA in situ) PMID:15226823
- Marcksl1: (TS24, RNA in situ) PMID:15226823
- Mast1: (TS24, RNA in situ) PMID:15226823
- Mast2: (TS24, RNA in situ) PMID:15226823
- Maz: (TS24, RNA in situ) PMID:15226823
- Mbnl2: (TS24, RNA in situ) PMID:15226823
- Mbtd1: (TS24, RNA in situ) PMID:15226823
- Mcm6: (TS24, immunohistochemistry) PMID:18265020
- Mcm9: (TS24, RNA in situ) PMID:15226823
- Med28: (TS24, RNA in situ) PMID:15226823
- Meg3: (TS24, RNA in situ) PMID:15226823
- Megf10: (TS24, RNA in situ) PMID:22407321
- Mest: (TS24, RNA in situ) PMID:15226823
- Miat: (TS24, RNA in situ) PMID:15226823
- Mki67: (TS23, immunohistochemistry) PMID:22691363
- Mknk2: (TS24, RNA in situ) PMID:15226823
- Mms19: (TS24, RNA in situ) PMID:15226823
- Mnt: (TS24, RNA in situ) PMID:15226823
- Mpp1: (TS24, RNA in situ) PMID:17584769
- Mpp4: (TS24, RNA in situ) PMID:15226823
- Mta2: (TS24, RNA in situ) PMID:15226823
- Mtcl3: (TS24, RNA in situ) PMID:15226823
- Mtus1: (TS24, RNA in situ) PMID:15226823
- Mxd3: (TS24, RNA in situ) PMID:15226823
- Myb: (TS24, RNA in situ) PMID:15226823
- Myc: (TS24, RNA in situ) PMID:19449303
- Mycn: (TS26, RNA in situ) PMID:2031852; (TS24, RNA in situ) PMID:15226823
- Myo1h: (TS24, RNA in situ) PMID:15226823
- Myo9a: (TS24, RNA in situ) PMID:10409426
- Naip1: (TS24, RNA in situ) PMID:11930148
- Nav3: (TS24, RNA in situ) PMID:15226823
- Ncln: (TS24, RNA in situ) PMID:15226823
- Ncor2 (nuclear receptor co-repressor 2): (TS24, RNA in situ) PMID:15226823
- Ndfip1: (TS24, RNA in situ) PMID:15226823
- Ndn: (TS24, RNA in situ) PMID:15226823
- Neil3: (TS24, RNA in situ) PMID:15226823
- Neo1 (neogenin): (TS23, RNA in situ) PMID:10843775
- Nes: (TS23, immunohistochemistry) PMID:22691363; (TS24, RNA in situ) PMID:15226823
- Neurod1: (TS24, RNA in situ) PMID:15226823; (TS23, RNA in situ) PMID:28288836
- Neurog1: (TS23, RNA in situ) PMID:28288836
- Nfic: (TS24, RNA in situ) PMID:15226823
- Nhlh1: (TS26, knock-in reporter) PMID:17004922
- Nhlh2: (TS24, RNA in situ) PMID:15226823
- Ninj1 (ninjurin 1): (TS24, RNA in situ) PMID:19449303
- Nkain1: (TS24, RNA in situ) PMID:15226823
- Nlk: (TS24, RNA in situ) PMID:15226823
- Nnat: (TS24, RNA in situ) PMID:15226823
- Nol7: (TS24, RNA in situ) PMID:15226823
- Notch1 (notch 1): (TS24, RNA in situ) PMID:15226823
- Npdc1: (TS24, RNA in situ) PMID:15226823
- Nr2e3: (TS26, immunohistochemistry) PMID:16868010; (TS24, immunohistochemistry) PMID:16868010
- Nr2f1: (TS24, RNA in situ) PMID:19449303
- Nr2f6: (TS24, RNA in situ) PMID:15226823
- Nrarp: (TS24, RNA in situ) PMID:15226823
- Nrep (neuronal regeneration related protein): (TS24, RNA in situ) PMID:15226823
- Nrf1: (TS28, immunohistochemistry) PMID:30333037
- Nrg1: (TS26, RNA in situ) PMID:9342050; (TS23, RNA in situ) PMID:9342050
- Nrxn1: (TS23, RNA in situ) PMID:7722633
- Nrxn2: (TS23, RNA in situ) PMID:7722633; (TS24, RNA in situ) PMID:15226823
- Nrxn3: (TS23, RNA in situ) PMID:7722633
- Nsd1: (TS24, RNA in situ) PMID:15226823
- Ntn1: (TS24, immunohistochemistry) PMID:10683176
- Nub1: (TS24, RNA in situ) PMID:15226823
- Nup98: (TS24, RNA in situ) PMID:15226823
- Nutf2: (TS24, RNA in situ) PMID:15226823
- Nxnl1: (TS24, RNA in situ) PMID:15226823
- Nyap1: (TS23, RNA in situ) PMID:21267068
- Oga: (TS24, RNA in situ) PMID:15226823
- Olig2: (TS27, immunohistochemistry) PMID:16815098; (TS25, immunohistochemistry) PMID:16815098; 1 more
- Opa1: (TS23, immunohistochemistry) PMID:15161824
- Oprd1: (TS24, RNA in situ) PMID:15226823
- Otx2: (TS27, RNA in situ) PMID:24148613; (TS23, RNA in situ) PMID:28288836; 1 more
- Pak3: (TS24, RNA in situ) PMID:15226823
- Pals1 (protein associated with LIN7 1, MAGUK family member): (TS24, immunohistochemistry) PMID:25636444
- Pax6: (TS27, RNA in situ) PMID:24148613
- Pbk: (TS24, RNA in situ) PMID:15226823
- Pbx2: (TS24, RNA in situ) PMID:15226823
- Pbx3 (pre B cell leukemia homeobox 3): (TS24, RNA in situ) PMID:15226823
- Pcdh1: (TS26, RNA in situ) PMID:18729229
- Pcna: (TS26, immunohistochemistry) PMID:19191219; (TS24, immunohistochemistry) PMID:18265020
- Pcsk4: (TS24, RNA in situ) PMID:15226823
- Pdcd1: (TS25, immunohistochemistry) PMID:19420345
- Pde4dip: (TS24, RNA in situ) PMID:15226823
- Pdk3: (TS24, RNA in situ) PMID:15226823
- Pgrmc2: (TS24, RNA in situ) PMID:15226823
- Phactr1: (TS24, RNA in situ) PMID:15226823
- Phc1: (TS24, RNA in situ) PMID:15226823
- Phc2: (TS24, RNA in situ) PMID:15226823
- Phtf1: (TS24, RNA in situ) PMID:15226823
- Pik3r4: (TS24, RNA in situ) PMID:15226823
- Pkd1: (TS24, RNA in situ) PMID:15226823
- Pkmyt1: (TS24, RNA in situ) PMID:15226823
- Plag1: (TS23, RNA in situ) PMID:16193498
- Plagl1 (pleiomorphic adenoma gene-like 1): (TS23, RNA in situ) PMID:16193498
- Plagl2: (TS23, RNA in situ) PMID:16193498
- Plch1: (TS24, RNA in situ) PMID:15226823
- Plec (plectin): (TS24, RNA in situ) PMID:15226823
- Plpp3: (TS24, RNA in situ) PMID:15226823
- Plppr2: (TS24, RNA in situ) PMID:15226823
- Pmf1: (TS24, RNA in situ) PMID:15226823
- Pnpla7: (TS24, RNA in situ) PMID:15226823
- Polr2f: (TS24, RNA in situ) PMID:15226823
- Pou4f2 (POU domain, class 4, transcription factor 2): (TS25, immunohistochemistry) PMID:26861874
- Ppp1r14b: (TS24, RNA in situ) PMID:15226823
- Ppp2r5a: (TS24, RNA in situ) PMID:15226823
- Ppp2r5c: (TS24, RNA in situ) PMID:15226823
- Ppp4c: (TS24, RNA in situ) PMID:15226823
- Prdm1: (TS23, RNA in situ) PMID:28288836
- Prkar2a: (TS24, RNA in situ) PMID:15226823
- Prkci: (TS24, RNA in situ) PMID:15226823
- Prkd3: (TS24, RNA in situ) PMID:15226823
- Prkdc: (TS24, RNA in situ) PMID:15226823
- Prmt5: (TS24, RNA in situ) PMID:15226823
- Prmt7: (TS24, RNA in situ) PMID:15226823
- Prnp: (TS24, RNA in situ) PMID:1353438
- Prrx1: (TS24, RNA in situ) PMID:15226823
- Psap: (TS23, immunohistochemistry) PMID:15469878
- Psmd11: (TS24, RNA in situ) PMID:15226823
- Ptch1: (TS25, RNA in situ) PMID:9053312; (TS23, RNA in situ) PMID:9053312; 1 more
- Ptp4a1 (protein tyrosine phosphatase 4a1): (TS24, RNA in situ) PMID:15226823
- Pum1: (TS24, RNA in situ) PMID:15226823
- Pwp1: (TS24, RNA in situ) PMID:15226823
- Rab3gap1: (TS24, RNA in situ) PMID:15226823
- Rad23b: (TS24, RNA in situ) PMID:15226823
- Ralgds: (TS24, RNA in situ) PMID:15226823
- Rap1gds1: (TS24, RNA in situ) PMID:15226823
- Rasa3: (TS24, RNA in situ) PMID:15226823
- Rasl10b: (TS24, RNA in situ) PMID:15226823
- Rax: (TS27, RNA in situ) PMID:24148613; (TS24, RNA in situ) PMID:15226823
- Rbbp4: (TS24, RNA in situ) PMID:15226823
- Rbp3: (TS24, RNA in situ) PMID:15226823
- Rbpj: (TS24, RNA in situ) PMID:15226823
- Rbpms: (TS24, RNA in situ) PMID:15226823
- Rest: (TS24, RNA in situ) PMID:19449303
- Rfc1: (TS24, RNA in situ) PMID:15226823
- Rfc3: (TS24, RNA in situ) PMID:15226823
- Rgs16 (regulator of G-protein signaling 16): (TS24, RNA in situ) PMID:15226823
- Rgs9bp: (TS24, RNA in situ) PMID:15226823
- Rhbdf1 (rhomboid 5 homolog 1): (TS24, RNA in situ) PMID:19449303
- Rit2: (TS23, immunohistochemistry) PMID:23805044; (TS27, immunohistochemistry) PMID:23805044
- Rnasek: (TS24, RNA in situ) PMID:15226823
- Rnf167: (TS24, RNA in situ) PMID:15226823
- Rnf187: (TS24, RNA in situ) PMID:15226823
- Rnu11: (TS26, RNA in situ) PMID:25492806; (TS28, RNA in situ) PMID:25492806
- Rnu12: (TS28, RNA in situ) PMID:25492806
- Rnu4atac: (TS28, RNA in situ) PMID:25492806
- Rnu6atac: (TS28, RNA in situ) PMID:25492806
- Robo1: (TS23, RNA in situ) PMID:10433822
- Robo3: (TS24, RNA in situ) PMID:15226823
- Robo4: (TS24, RNA in situ) PMID:15226823
- Rora: (TS27, immunohistochemistry) PMID:19014374
- Rorb: (TS23, RNA in situ) PMID:28288836; (TS24, RNA in situ) PMID:15226823
- Rp2: (TS23, RNA in situ) PMID:9697692
- Rpl14: (TS24, RNA in situ) PMID:15226823
- Rpl15: (TS24, RNA in situ) PMID:15226823
- Rpl23: (TS24, RNA in situ) PMID:15226823
- Rplp2: (TS24, RNA in situ) PMID:15226823
- Rps6kb1 (ribosomal protein S6 kinase B1): (TS24, RNA in situ) PMID:15226823
- Rraga (Ras-related GTP binding A): (TS24, RNA in situ) PMID:15226823
- Rtbdn: (TS24, RNA in situ) PMID:15226823
- Rtf1: (TS24, RNA in situ) PMID:15226823
- Rufy3: (TS24, RNA in situ) PMID:15226823
- Rxrb: (TS24, RNA in situ) PMID:15226823
- Rxrg: (TS24, RNA in situ) PMID:8199055; (TS23, RNA in situ) PMID:28288836
- Sall2: (TS24, RNA in situ) PMID:15226823
- Sall3 (spalt like transcription factor 3): (TS23, RNA in situ) PMID:28288836; (TS24, RNA in situ) PMID:15226823
- Sar1a: (TS24, RNA in situ) PMID:15226823
- Scamp1: (TS24, RNA in situ) PMID:15226823
- Scand1 (SCAN domain-containing 1): (TS24, RNA in situ) PMID:15226823
- Scarb2: (TS24, RNA in situ) PMID:15226823
- Scp2: (TS24, RNA in situ) PMID:15226823
- Sdk2 (sidekick cell adhesion molecule 2): (TS24, RNA in situ) PMID:19449303
- Sem1: (TS24, RNA in situ) PMID:15226823
- Sema3f: (TS24, RNA in situ) PMID:15226823
- Sema4g: (TS24, RNA in situ) PMID:15226823
- Sephs1: (TS24, RNA in situ) PMID:15226823
- Septin4: (TS24, RNA in situ) PMID:15226823
- Serinc5: (TS24, RNA in situ) PMID:15226823
- Setd6 (SET domain containing 6): (TS24, RNA in situ) PMID:15226823
- Sfrp2: (TS24, RNA in situ) PMID:15226823
- Shisal1: (TS24, RNA in situ) PMID:15226823
- Siah2: (TS25, RNA in situ) PMID:8404535
- Six3: (TS27, RNA in situ) PMID:24148613; (TS24, RNA in situ) PMID:15226823
- Six3os1 (SIX homeobox 3, opposite strand 1): (TS24, RNA in situ) PMID:15226823
- Six6: (TS25, RNA in situ) PMID:10473118; (TS27, RNA in situ) PMID:24148613; 1 more
- Skic8: (TS24, RNA in situ) PMID:15226823
- Skp2: (TS24, RNA in situ) PMID:15226823
- Slc1a7: (TS24, RNA in situ) PMID:15226823
- Slc24a1: (TS24, RNA in situ) PMID:15226823
- Slc25a5: (TS24, RNA in situ) PMID:15226823
- Slc31a2: (TS24, RNA in situ) PMID:15226823
- Slc35b2: (TS24, RNA in situ) PMID:15226823
- Slc38a3: (TS24, RNA in situ) PMID:15226823
- Slc6a1: (TS24, RNA in situ) PMID:15226823
- Slc6a15 (solute carrier family 6 (neurotransmitter transporter), member 15): (TS24, RNA in situ) PMID:15226823
- Slc6a9: (TS24, RNA in situ) PMID:15226823
- Slit1: (TS24, RNA in situ) PMID:15226823
- Slit2: (TS23, RNA in situ) PMID:10433822; (TS24, RNA in situ) PMID:15226823
- Slit3: (TS24, RNA in situ) PMID:15226823
- Slitrk2: (TS26, RNA in situ) PMID:19924824
- Slitrk6: (TS23, RNA in situ) PMID:14643680; (TS26, RNA in situ) PMID:19924824
- Smad1: (TS23, RNA in situ) PMID:9566949
- Smad2: (TS23, RNA in situ) PMID:9566949; (TS23, RNA in situ) PMID:21267068
- Smarca4: (TS23, RNA in situ) PMID:7904967
- Smarcad1: (TS23, knock-in reporter) PMID:1489724
- Smarcd1: (TS24, RNA in situ) PMID:15226823
- Smim48: (TS24, RNA in situ) PMID:15226823
- Smn1: (TS24, RNA in situ) PMID:15226823
- Smu1: (TS24, RNA in situ) PMID:15226823
- Snap25: (TS24, RNA in situ) PMID:15226823
- Snrk: (TS24, RNA in situ) PMID:15226823
- Sobp: (TS23, RNA in situ) PMID:18579736
- Sorcs2: (TS24, RNA in situ) PMID:15226823
- Sox11 (SRY (sex determining region Y)-box 11): (TS24, RNA in situ) PMID:15226823
- Sox2: (TS24, RNA in situ) PMID:15226823
- Sox4: (TS24, RNA in situ) PMID:15226823
- Spag5: (TS24, RNA in situ) PMID:23351521; (TS26, RNA in situ) PMID:23351521
- Spc25: (TS24, RNA in situ) PMID:15226823
- Spp1: (TS23, immunohistochemistry) PMID:12837626
- Spry1: (TS24, RNA in situ) PMID:15226823
- Src (src proto-oncogene, non-receptor tyrosine kinase): (TS24, RNA in situ) PMID:15226823
- Srebf2: (TS24, RNA in situ) PMID:15226823
- Srgap1: (TS24, RNA in situ) PMID:19137586
- Srgap3: (TS24, RNA in situ) PMID:19137586; (TS24, RNA in situ) PMID:15226823
- Srpk2: (TS24, RNA in situ) PMID:15226823
- Stab1: (TS24, RNA in situ) PMID:15226823
- Stk16: (TS24, RNA in situ) PMID:15226823
- Stk25: (TS24, RNA in situ) PMID:15226823
- Stmn1 (stathmin 1): (TS24, RNA in situ) PMID:15226823
- Stmp1: (TS26, RNA in situ) PMID:36368158; (TS28, RNA in situ) PMID:36368158; 1 more
- Stx1a: (TS24, RNA in situ) PMID:15226823
- Suz12: (TS24, RNA in situ) PMID:15226823
- Synj2bp: (TS24, RNA in situ) PMID:15226823
- Syp: (TS23, immunohistochemistry) PMID:19544586; (TS25, immunohistochemistry) PMID:19544586
- Syt1: (TS24, RNA in situ) PMID:15226823
- Tac1: (TS24, RNA in situ) PMID:15226823
- Tacc2: (TS24, RNA in situ) PMID:15226823
- Taok2: (TS24, RNA in situ) PMID:15226823
- Tbx2: (TS24, RNA in situ) PMID:15226823
- Tceal3: (TS24, RNA in situ) PMID:15226823
- Tcf3: (TS24, RNA in situ) PMID:15226823
- Tcf7l1: (TS24, RNA in situ) PMID:19449303
- Tfdp1: (TS28, RNA in situ) PMID:9376316
- Tgfb2: (TS24, RNA in situ) PMID:19449303
- Thap4: (TS24, RNA in situ) PMID:15226823
- Thrb (thyroid hormone receptor beta): (TS23, RNA in situ) PMID:28288836
- Thy1: (TS24, RNA in situ) PMID:15226823
- Timp2: (TS26, RNA in situ) PMID:16985004
- Tlcd3b: (TS24, RNA in situ) PMID:15226823
- Tmem59l: (TS24, RNA in situ) PMID:15226823
- Tmem86a (transmembrane protein 86A): (TS24, RNA in situ) PMID:15226823
- Tmpo: (TS24, RNA in situ) PMID:15226823
- Tox2: (TS24, RNA in situ) PMID:15226823
- Tpd52: (TS24, RNA in situ) PMID:15226823
- Tpm2: (TS24, RNA in situ) PMID:15226823
- Trafd1: (TS24, RNA in situ) PMID:15226823
- Trak2: (TS24, RNA in situ) PMID:15226823
- Trappc1 (trafficking protein particle complex 1): (TS24, RNA in situ) PMID:15226823
- Trpm3: (TS24, RNA in situ) PMID:15226823
- Tsc22d1: (TS24, RNA in situ) PMID:19449303
- Tsix: (TS24, RNA in situ) PMID:15226823
- Tspan14: (TS24, RNA in situ) PMID:15226823
- Ttc7b (tetratricopeptide repeat domain 7B): (TS24, RNA in situ) PMID:15226823
- Ttc9b: (TS24, RNA in situ) PMID:15226823
- Ttyh1 (tweety family member 1): (TS24, RNA in situ) PMID:15226823
- Ttyh2: (TS24, RNA in situ) PMID:15226823
- Tuba4a: (TS24, RNA in situ) PMID:15226823
- Tubb3: (TS23, immunohistochemistry) PMID:22691363; (TS23, immunohistochemistry) PMID:12837626
- Tubb5: (TS24, RNA in situ) PMID:15226823
- Twsg1: (TS24, RNA in situ) PMID:15226823
- Ulk1: (TS24, RNA in situ) PMID:15226823
- Usf2: (TS24, RNA in situ) PMID:15226823
- Usp12: (TS24, RNA in situ) PMID:15226823
- Usp22: (TS24, RNA in situ) PMID:15226823
- Usp33: (TS24, RNA in situ) PMID:15226823
- Uxt: (TS24, RNA in situ) PMID:15226823
- Vangl2: (TS24, immunohistochemistry) PMID:16962386
- Vash1: (TS24, RNA in situ) PMID:15226823
- Vbp1: (TS24, RNA in situ) PMID:9931330
- Vhl: (TS24, RNA in situ) PMID:8521303
- Vipas39 (VPS33B interacting protein, apical-basolateral polarity regulator, spe-39 homolog): (TS24, RNA in situ) PMID:15226823
- Vipr2: (TS24, RNA in situ) PMID:15226823
- Vopp1: (TS24, RNA in situ) PMID:15226823
- Vps37b: (TS24, RNA in situ) PMID:15226823
- Vsnl1: (TS25, immunohistochemistry) PMID:22138150
- Vsx2: (TS27, RNA in situ) PMID:24148613; (TS24, RNA in situ) PMID:15226823
- Washc2: (TS24, RNA in situ) PMID:15226823
- Wdr83os: (TS24, RNA in situ) PMID:15226823
- Wipi1: (TS24, RNA in situ) PMID:15226823
- Wnt10a: (TS24, RNA in situ) PMID:15226823
- Wnt11: (TS24, RNA in situ) PMID:15226823
- Xist: (TS24, RNA in situ) PMID:15226823
- Ybx1: (TS24, RNA in situ) PMID:15226823
- Ybx3: (TS24, RNA in situ) PMID:15226823
- Yipf4: (TS24, RNA in situ) PMID:15226823
- Ypel5 (yippee like 5): (TS24, RNA in situ) PMID:15226823
- Zfand5: (TS24, RNA in situ) PMID:15226823
- Zfhx4: (TS24, RNA in situ) PMID:15226823
- Zfp219: (TS24, RNA in situ) PMID:15226823
- Zfp385b: (TS24, RNA in situ) PMID:15226823
- Zfp386: (TS24, RNA in situ) PMID:15226823
- Zfp41: (TS24, RNA in situ) PMID:15226823
- Zfp593os: (TS24, RNA in situ) PMID:15226823
- Zfp622 (zinc finger protein 622): (TS24, RNA in situ) PMID:15226823
- Zfp768: (TS24, RNA in situ) PMID:15226823
- Zic1: (TS23, RNA in situ) PMID:31638440
- Zic2: (TS24, RNA in situ) PMID:19449303
- Zkscan3: (TS24, RNA in situ) PMID:15226823
- Zranb1: (TS24, RNA in situ) PMID:15226823

Structure: retina nuclear layer
Identifier: EMAPA:18592
Parent terms: part of retina layer
Child terms with annotated genes: retina inner nuclear layer (1193); retina outer nuclear layer (1152)
